Compound: Goniothalamin
Species: Homo sapiens
Database: DSigDB
Evidence: ChEMBL activity

Targets (1):
- XPO1 (exportin 1)
